Organism: Mus musculus
Source: Enrichr library MGI Mammalian Phenotype Level 4 2024
Set type: genes associated with a phenotype
Resource: http://www.informatics.jax.org/

Genes (9):
- Ebi3 (Epstein-Barr virus induced gene 3)
- Lat (linker for activation of T cells)
- Il1rn (interleukin 1 receptor antagonist)
- Clec10a (C-type lectin domain family 10, member A)
- Ly9 (lymphocyte antigen 9)
- Il4ra (interleukin 4 receptor, alpha)
- Rxra (retinoid X receptor alpha)
- Sh2d1a (SH2 domain containing 1A)
- Hivep2 (human immunodeficiency virus type I enhancer binding protein 2)

Set: Abnormal T-helper 2 Cell Morphology MP:0002434
